# Zfp787 (zinc finger protein 787)

Organism: Mus musculus
Source: DoRothEA, low-confidence levels D and E
Confidence scale: A (highest, curated) to E (lowest, predicted from motifs or co-expression)

Confidence E, positive mode of regulation (659):
Rps28, Tmem222, Rrp9, Eif4ebp1, Pfn1, Rara, Ciao2b, Med19, Zfp282, Yju2, Lamtor2, Uqcr11, Med9, Map2k2, Arid4a, Rexo4, Rrs1, Fbxl6, Zfp513, Zfp444, Mrpl14, Ydjc, Mrps24, Psmd3, Tbl3,
Por, Brms1, Chchd10, Ssbp4, Rps6kb2, Bri3, Ssr4, Idh3g, D8Ertd738e, Mtfp1, Bcl2l1, Rps16, Tprn, Actr1a, Chchd2, Nme2, Rabac1, Mark2, Zmynd19, Wdr18, Sgta, Naa60, Slc25a22, Esrra, Uba52,
Mex3d, Ppp1ca, Dusp23, Gng5, Cluh, Tmem259, Tmem11, Bloc1s4, Gstp2, Trmt61a, Nxt1, Arfrp1, Tbc1d10b, Mrps12, Shb, Clasrp, Kat8, Fam3a, Scyl1, Stx5a, Slc66a2, Psmg3, Snrpa, Arpc4, Chmp6,
Znrd2, Gstp1, Zfp316, Hmg20b, Mypop, Sdhaf1, Psmd9, Ppp1r14b, Prcc, Mrpl12, Ssu72, Syngr2, Axin1, Pin1rt1, Mpst, Dus3l, Bop1, Phpt1, Rps9, B3galt6, Gpr137, Fbrsl1, Scand1, Pusl1, Tcof1,
Cebpb, Tmem115, Homer3, Med15, Ankrd9, Snrpd2, Gnb1l, Maz, Dpp7, Mydgf, Crybg3, Mien1, Tmem129, Eif3g, Adat3, Rangap1, Aurkaip1, Pes1, Zfp524, Jmjd4, Timm50, Use1, Ucn, Psenen, Grina,
Nt5c, Scamp4, Mrps26, Mrps34, Hbp1, Zfp358, Ccdc124, Map1s, Dpm2, Sbno2, Cox4i1, Usf2, Ncln, Pgap6, Elob, Surf2, 1110065P20Rik, Ddx49, Pqbp1, Snapc2, Cisd3, Ndufaf8, Shisa5, Grwd1, Cdc37,
Lrrc41, Polr2i, Smarcb1, Hgs, Trp53i13, Pcsk1n, Mrpl36, Sf3a2, Ticam1, Atf4, Rps5, Kxd1, Fbxo3, Dmac2, Stx4a, Rps6ka4, Rps2, Edf1, Rplp2, Actl10, Cope, Micos13, Hspbp1, C1qbp, Bak1,
Snrpc, Ndufaf3, Zfp593, Ndufa2, Pex16, Arhgdia, Scrib, Rita1, Abhd17a, Wdr5, Drap1, Adprs, Antkmt, Foxp4, Adrm1, Stoml1, Raly, Mcrip2, B4galt2, Ap3d1, Znhit1, Pgls, Gpr108, E2f4, Mrpl52,
Nop10, Ctu1, Pef1, Cyc1, Cdk2ap2, Uxt, Flywch2, Btbd2, Fadd, Rfxank, Scaf1, Sec13, Oaz1, Dhx30, Nr2c2ap, Slc39a3, Mrpl54, Stk11, Map3k11, B3gat3, Timm17b, Pfdn2, Cenpb, Cherp, Aup1,
Rabl6, Elof1, Lsm2, Timm13, Rhot2, Tubgcp2, Zfp672, Naa38, Zfp579, Nutf2-ps1, Tssc4, Mlf2, Ndufb11b, Cox6a1, Rpl28, Nr2f6, Agpat2, Chmp1a, Eif3b, Med16, Ubald1, Tfpt, Irf2bp1, Wiz, Nop53,
Lancl1, Ccdc9, Rbm42, Sharpin, Sra1, Mrps2, Zbtb45, Bcl2l12, Tusc2, Zbtb7a, Cd302, Arpc5l, Sdf2l1, Fbxl15, Bicra, Rrp7a, Ppp4c, Plekhj1, Zfp598, Ube2s, Rpl36, Atg101, Galk1, Ubald2, Nhp2,
Imp4, Rpl13, Vps41, Txnl4a, Ndufs6, Rin1, Dpm3, Zfp653, 2310011J03Rik, Nudc, Elk1, Surf6, Lypla2, Polr2l, Efhd2, Kifc3, Ndufb11, Malsu1, Rexo1, Slc75a1, Psmb3, Rab11b, Rpl18, Nosip, Rps19bp1,
Prmt1, Cox5b-ps, Sec61b, Mboat7, Nelfe, Emc8, Mcat, Vps37c, Sh2b2, Cdc34, Rab1b, Mzt2, Fbxw5, Mpv17l2, Rnf220, Tmem160, Znhit2, Rhog, Ncbp2as2, Polr2h, Nacc1, Lage3, Zfp428, Ints15, Scamp3,
Stoml2, Ptbp1, Uqcc3, Nutf2, Dapk3, Spata2l, Atp6v0b, Hmga1b, Slc25a39, Mier2, Pin1, Hes6, Cdc42ep1, Mtln, Wdr24, Mon1a, Eef1d, Zbtb17, Mcrs1, Slc52a2, Ppan, Zfp865, Ccdc107, Alyref, Chpf,
Comtd1, Stub1, Tsr3, Timm29, Rpl8, Tmem161a, Trabd, Ccdc137, Deaf1, Atg4d, Capn15, E4f1, Naxe, Eci1, Gfer, Ppp2r1a, Srm, Jak2, Mrpl57, Tsen34, Sf3b5, Strn4, Slc25a28, Guk1, Cdc42ep5,
Trir, Fam234a, Ranbp1, Pop7, Tomm40, Emc6, Ccdc12, Zfp771, Thoc6, Entr1, Hmga1, Araf, Dnpep, Dcun1d5, Orai1, Bad, Prr7, Vps4a, Dazap1, Psma7, Atp6v0c, Isoc2b, Tnip2, Ube2j2, Dvl1,
Endog, Ddx54, H2ax, Gipc1, Bsg, Wdr83os, Zc3h3, U2af2, Fbrs, Ppp1r37, Cdc34b, Map2k7, Rce1, Kdm6b, Lrwd1, Stk35, Phrf1, Aprt, Oxr1, Cdk16, Ap5z1, Mrpl2, Rpl38, Rasal2, Fpgs,
Rpl18a, Nfkbil1, Map2k3, Ifrd2, Ube2m, Hpcal1, Taf10, Pet117, Pole4, Nfkbib, Ndufa3, BC003965, Bcar1, Rnf167, Commd5, C030006K11Rik, Lsm10, Ccdc85b, Serf2, Psmd8, Idh3b, Tsc22d4, Bag6, Polrmt, Metrnl,
Prpf31, Urm1, Mlst8, Gatad2a, Trim8, Timm10, Gsk3a, Yif1a, Ctu2, Cyba, Rps15, Pim3, Ntmt1, Slc35a4, Sart1, Tmem245, Bag1, Pisd, Mad2l2, Ptcd1, Nr1h2, Ptpmt1, Mrpl4, Ankrd54, Zfp467,
Mcrip1, Rnf25, Lamtor1, Flad1, Fam89b, Dus1l, Pias4, Armc5, Ppp1r35, Slc66a1, Slx9, Rnh1, Mrpl41, Mettl26, Ctdnep1, Paxx, Mrpl23, Cox5b, Pdf, Snu13, Dda1, Ubl4a, 2510039O18Rik, Pex14, Pdxp,
Tmem208, Ecsit, Klf16, Ndufb7, Ndufs7, Inafm1, Phb2, Ssna1, Higd2a, Gnb2, Tlnrd1, Csnk2b, Rpusd1, Ddx56, Dhx37, Pfdn6, Hsf1, Ctdp1, Mbd3, Tpd52l2, Fkbp2, Gadd45gip1, Lamtor5, Alyreffm1, Noc4l,
Sdf4, Repin1, Rhod, Bhlhe40, Zfp414, Ddx39a, Grk6, Otub1, Dgat1, Rrp1, Pold2, Mroh6, Clptm1, Prkcsh, Pelp1, Mrpl28, Emg1, R3hdm4, Ndufa13, Mpg, Itfg1, Eif6, Ptrh2, Isoc2a, Scp2,
Naa10, Fiz1, Arl8a, Puf60, Eva1b, Alyref2, Sertad1, Farsa, Epn1, Ccm2, Ptdss2, Rps21, Miip, Tpgs1, Nectin2, Exosc4, Vwa1, Rpl35, Sphk1, Fbxl19, Cox8a, Ltbr, Arf1, Cltb, Ndufs8,
Rps19, Zfp408, Akt1s1, Mllt1, Wdr13, Mgrn1, Spag7, Sco2, Tmem238, Atp5f1d, Jtb, Mif, Lsm7, Fam174c, Clpp, Gemin7, Timm44, Tspo, Ptges2, Polr2j, Arf5, Clta, Tbrg4, Prelid1, Sh3gl1,
Tmem147, Lsm4, Rad23a, Upf1, Fbl, Cib1, Pinx1, Fjx1, Trappc5, Ruvbl2, Tmub1, Nelfb, Rnf126, B4galt3, Gna11, Zfp628, Gmeb2, Nubp2, Ubtd1, Cd320, Trmt1, Tfeb, Sirt6, Csnk1g2, Tesk1,
Trim11, Eif2b4, Hras, Fau, Alkbh7, Lmnb2, Pmpca, Scarf2, Tollip, Rnps1, Lamtor4, Trim28, Nans, Fkbp8, Tomm22, Dohh, Polr2e, Ctbp1, Romo1, Psmb4, Bbln, Bcl7b, Lonp1, Cited4, Hira,
Nsun5, Thap4, Ndufa11, Sdhaf2, Zfpm1, Bckdk, Git1, Pus1, Atad3a
